Organism: Danio rerio
Source: ZFIN single-gene phenotypes, by affected structure or process
Aspect: biological process

Genes whose perturbation gives this phenotype (1):
- prkci (protein kinase C, iota): (disrupted) prkci<m567/m567>; knu3Tg ZDB-PUB-070924-5

Phenotype: neuroblast development
The process aimed at the progression of a neuroblast over time, from initial commitment of the cell to a specific state, to the mature neuroblast. It does not include processes where the neuroblast turns into a glial cell or a neuron.
Identifier: GO:0014019
Parent terms: is a cell development; part of neuroblast differentiation
